Transcription factor: PTEN (phosphatase and tensin homolog)
Species: Homo sapiens
Database: TransmiR v3, ChIP-seq

Level 1: binding at a predicted promoter (358):
hsa-let-7a-3, hsa-let-7b, hsa-let-7i, hsa-mir-1-1, hsa-mir-101-1, hsa-mir-10395, hsa-mir-10396a, hsa-mir-10396b, hsa-mir-10397, hsa-mir-10398, hsa-mir-10400, hsa-mir-10401, hsa-mir-10522, hsa-mir-10523, hsa-mir-10525, hsa-mir-10a, hsa-mir-11181, hsa-mir-1179, hsa-mir-1182, hsa-mir-1184-1, hsa-mir-1184-2, hsa-mir-1184-3, hsa-mir-1199, hsa-mir-1205, hsa-mir-1206,
hsa-mir-1207, hsa-mir-12114, hsa-mir-12115, hsa-mir-12116, hsa-mir-12119, hsa-mir-12121, hsa-mir-12124, hsa-mir-12125, hsa-mir-12127, hsa-mir-12128, hsa-mir-12132, hsa-mir-12133, hsa-mir-12135, hsa-mir-1225, hsa-mir-1231, hsa-mir-1234, hsa-mir-124-1, hsa-mir-124-2, hsa-mir-124-3, hsa-mir-1243, hsa-mir-1247, hsa-mir-1256, hsa-mir-126, hsa-mir-1272, hsa-mir-1273h,
hsa-mir-128-2, hsa-mir-1281, hsa-mir-1283-1, hsa-mir-1285-2, hsa-mir-1286, hsa-mir-1288, hsa-mir-129-1, hsa-mir-1296, hsa-mir-1301, hsa-mir-1302-10, hsa-mir-1302-2, hsa-mir-1302-3, hsa-mir-1303, hsa-mir-130b, hsa-mir-1323, hsa-mir-133a-2, hsa-mir-135b, hsa-mir-137, hsa-mir-1469, hsa-mir-1470, hsa-mir-149, hsa-mir-153-1, hsa-mir-153-2, hsa-mir-1538, hsa-mir-15b,
hsa-mir-16-2, hsa-mir-17, hsa-mir-181c, hsa-mir-181d, hsa-mir-183, hsa-mir-185, hsa-mir-18a, hsa-mir-191, hsa-mir-192, hsa-mir-194-2, hsa-mir-196b, hsa-mir-1976, hsa-mir-19a, hsa-mir-19b-1, hsa-mir-203b, hsa-mir-204, hsa-mir-20a, hsa-mir-211, hsa-mir-2116, hsa-mir-218-2, hsa-mir-219b, hsa-mir-2355, hsa-mir-23a, hsa-mir-24-2, hsa-mir-2681,
hsa-mir-2682, hsa-mir-27a, hsa-mir-301b, hsa-mir-3085, hsa-mir-3117, hsa-mir-3132, hsa-mir-3134, hsa-mir-3153, hsa-mir-3167, hsa-mir-3174, hsa-mir-3180-1, hsa-mir-3180-2, hsa-mir-3180-3, hsa-mir-3180-4, hsa-mir-3180-5, hsa-mir-3182, hsa-mir-3188, hsa-mir-3197, hsa-mir-320b-1, hsa-mir-330, hsa-mir-33a, hsa-mir-342, hsa-mir-34a, hsa-mir-3605, hsa-mir-3612,
hsa-mir-3619, hsa-mir-3622a, hsa-mir-3648-1, hsa-mir-3648-2, hsa-mir-3650, hsa-mir-3661, hsa-mir-3663, hsa-mir-3664, hsa-mir-3665, hsa-mir-3671, hsa-mir-3675, hsa-mir-3684, hsa-mir-3714, hsa-mir-378d-2, hsa-mir-378i, hsa-mir-383, hsa-mir-3908, hsa-mir-3915, hsa-mir-3919, hsa-mir-3921, hsa-mir-3926-1, hsa-mir-3927, hsa-mir-3940, hsa-mir-425, hsa-mir-4274,
hsa-mir-4277, hsa-mir-4300, hsa-mir-4301, hsa-mir-4304, hsa-mir-4317, hsa-mir-4325, hsa-mir-4428, hsa-mir-4434, hsa-mir-4442, hsa-mir-4446, hsa-mir-4453, hsa-mir-4469, hsa-mir-4486, hsa-mir-4487, hsa-mir-4488, hsa-mir-4489, hsa-mir-4492, hsa-mir-4497, hsa-mir-4501, hsa-mir-4505, hsa-mir-4515, hsa-mir-4520-1, hsa-mir-4523, hsa-mir-4525, hsa-mir-4526,
hsa-mir-455, hsa-mir-4639, hsa-mir-4657, hsa-mir-4665, hsa-mir-4669, hsa-mir-4674, hsa-mir-4677, hsa-mir-4681, hsa-mir-4683, hsa-mir-4684, hsa-mir-4690, hsa-mir-4692, hsa-mir-4697, hsa-mir-4698, hsa-mir-4701, hsa-mir-4705, hsa-mir-4714, hsa-mir-4715, hsa-mir-4731, hsa-mir-4746, hsa-mir-4750, hsa-mir-4753, hsa-mir-4762, hsa-mir-4763, hsa-mir-4764,
hsa-mir-4767, hsa-mir-4768, hsa-mir-4783, hsa-mir-4785, hsa-mir-4793, hsa-mir-4794, hsa-mir-4796, hsa-mir-4797, hsa-mir-4798, hsa-mir-4801, hsa-mir-4804, hsa-mir-486-1, hsa-mir-498, hsa-mir-5002, hsa-mir-5009, hsa-mir-505, hsa-mir-5089, hsa-mir-5094, hsa-mir-512-1, hsa-mir-512-2, hsa-mir-515-1, hsa-mir-515-2, hsa-mir-5188, hsa-mir-5190, hsa-mir-519c,
hsa-mir-519e, hsa-mir-520a, hsa-mir-520e, hsa-mir-520f, hsa-mir-526b, hsa-mir-548aa-2, hsa-mir-548ak, hsa-mir-548am, hsa-mir-548ao, hsa-mir-548aq, hsa-mir-548au, hsa-mir-548f-1, hsa-mir-548f-5, hsa-mir-548t, hsa-mir-548u, hsa-mir-548v, hsa-mir-550a-1, hsa-mir-550a-2, hsa-mir-5584, hsa-mir-563, hsa-mir-568, hsa-mir-5680, hsa-mir-5682, hsa-mir-5687, hsa-mir-5688,
hsa-mir-5691, hsa-mir-5692c-2, hsa-mir-5696, hsa-mir-5707, hsa-mir-5708, hsa-mir-572, hsa-mir-5787, hsa-mir-582, hsa-mir-585, hsa-mir-595, hsa-mir-598, hsa-mir-604, hsa-mir-605, hsa-mir-606, hsa-mir-607, hsa-mir-6083, hsa-mir-6089-1, hsa-mir-6090, hsa-mir-6129, hsa-mir-6131, hsa-mir-6132, hsa-mir-615, hsa-mir-617, hsa-mir-618, hsa-mir-624,
hsa-mir-629, hsa-mir-634, hsa-mir-636, hsa-mir-640, hsa-mir-644a, hsa-mir-6511a-2, hsa-mir-6529, hsa-mir-659, hsa-mir-661, hsa-mir-6716, hsa-mir-6719, hsa-mir-6724-1, hsa-mir-6724-2, hsa-mir-6724-3, hsa-mir-6724-4, hsa-mir-6731, hsa-mir-6754, hsa-mir-6755, hsa-mir-6756, hsa-mir-6757, hsa-mir-6759, hsa-mir-6760, hsa-mir-6763, hsa-mir-6764, hsa-mir-6765,
hsa-mir-6770-2, hsa-mir-6770-3, hsa-mir-6780b, hsa-mir-6782, hsa-mir-6788, hsa-mir-6792, hsa-mir-6802, hsa-mir-6803, hsa-mir-6804, hsa-mir-6805, hsa-mir-6807, hsa-mir-6808, hsa-mir-6813, hsa-mir-6815, hsa-mir-6819, hsa-mir-6825, hsa-mir-6829, hsa-mir-6837, hsa-mir-6841, hsa-mir-6859-2, hsa-mir-6880, hsa-mir-6889, hsa-mir-7-2, hsa-mir-7108, hsa-mir-7112,
hsa-mir-7156, hsa-mir-718, hsa-mir-760, hsa-mir-769, hsa-mir-7705, hsa-mir-7706, hsa-mir-7844, hsa-mir-7845, hsa-mir-7846, hsa-mir-7973-2, hsa-mir-7974, hsa-mir-7976, hsa-mir-8057, hsa-mir-8058, hsa-mir-8065, hsa-mir-8069-2, hsa-mir-8075, hsa-mir-8077, hsa-mir-8082, hsa-mir-9-1, hsa-mir-921, hsa-mir-92a-1, hsa-mir-92b, hsa-mir-935, hsa-mir-938,
hsa-mir-944, hsa-mir-96, hsa-mir-9851, hsa-mir-9898, hsa-mir-9899, hsa-mir-9901, hsa-mir-9903, hsa-mir-9983

Level 2: binding at a promoter supported by high-throughput data (365):
hsa-let-7a-1, hsa-let-7d, hsa-let-7f-1, hsa-mir-103a-1, hsa-mir-103a-2, hsa-mir-107, hsa-mir-1200, hsa-mir-1204, hsa-mir-1224, hsa-mir-1226, hsa-mir-1227, hsa-mir-1229, hsa-mir-1233-1, hsa-mir-1233-2, hsa-mir-1237, hsa-mir-1238, hsa-mir-1253, hsa-mir-1255a, hsa-mir-1258, hsa-mir-1266, hsa-mir-1271, hsa-mir-1273a, hsa-mir-1273d, hsa-mir-1276, hsa-mir-1285-1,
hsa-mir-1289-2, hsa-mir-1290, hsa-mir-1293, hsa-mir-1302-11, hsa-mir-1306, hsa-mir-1343, hsa-mir-139, hsa-mir-147b, hsa-mir-148a, hsa-mir-151a, hsa-mir-152, hsa-mir-1537, hsa-mir-155, hsa-mir-1825, hsa-mir-1908, hsa-mir-1910, hsa-mir-1914, hsa-mir-193a, hsa-mir-193b, hsa-mir-198, hsa-mir-203a, hsa-mir-210, hsa-mir-219a-2, hsa-mir-23c, hsa-mir-28,
hsa-mir-2861, hsa-mir-29b-2, hsa-mir-29c, hsa-mir-30b, hsa-mir-30d, hsa-mir-31, hsa-mir-3115, hsa-mir-3116-1, hsa-mir-3120, hsa-mir-3121, hsa-mir-3127, hsa-mir-3128, hsa-mir-3133, hsa-mir-3135a, hsa-mir-3137, hsa-mir-3138, hsa-mir-3140, hsa-mir-3150a, hsa-mir-3151, hsa-mir-3155a, hsa-mir-3156-2, hsa-mir-3161, hsa-mir-3162, hsa-mir-3163, hsa-mir-3164,
hsa-mir-3170, hsa-mir-3171, hsa-mir-3173, hsa-mir-3176, hsa-mir-3177, hsa-mir-3179-1, hsa-mir-3179-4, hsa-mir-3181, hsa-mir-3183, hsa-mir-3198-1, hsa-mir-32, hsa-mir-326, hsa-mir-335, hsa-mir-339, hsa-mir-33b, hsa-mir-340, hsa-mir-345, hsa-mir-3609, hsa-mir-3611, hsa-mir-3616, hsa-mir-3618, hsa-mir-3620, hsa-mir-3621, hsa-mir-3657, hsa-mir-3658,
hsa-mir-3659, hsa-mir-365a, hsa-mir-365b, hsa-mir-3666, hsa-mir-3680-1, hsa-mir-3680-2, hsa-mir-3682, hsa-mir-375, hsa-mir-378a, hsa-mir-378e, hsa-mir-378g, hsa-mir-3907, hsa-mir-3914-2, hsa-mir-3917, hsa-mir-3920, hsa-mir-3922, hsa-mir-3936, hsa-mir-3938, hsa-mir-3941, hsa-mir-3942, hsa-mir-3943, hsa-mir-3944, hsa-mir-3960, hsa-mir-3973, hsa-mir-3978,
hsa-mir-4257, hsa-mir-4263, hsa-mir-4281, hsa-mir-4285, hsa-mir-4292, hsa-mir-4306, hsa-mir-4308, hsa-mir-4315-1, hsa-mir-4315-2, hsa-mir-4323, hsa-mir-4326, hsa-mir-4422, hsa-mir-4436b-1, hsa-mir-4436b-2, hsa-mir-4449, hsa-mir-4452, hsa-mir-4458, hsa-mir-4467, hsa-mir-4470, hsa-mir-4479, hsa-mir-4498, hsa-mir-4499, hsa-mir-4511, hsa-mir-4517, hsa-mir-4632,
hsa-mir-4633, hsa-mir-4634, hsa-mir-4635, hsa-mir-4636, hsa-mir-4637, hsa-mir-4640, hsa-mir-4644, hsa-mir-4647, hsa-mir-4648, hsa-mir-4649, hsa-mir-4651, hsa-mir-4654, hsa-mir-4655, hsa-mir-4658, hsa-mir-4659a, hsa-mir-4663, hsa-mir-4664, hsa-mir-4668, hsa-mir-4671, hsa-mir-4672, hsa-mir-4673, hsa-mir-4676, hsa-mir-4688, hsa-mir-4695, hsa-mir-4696,
hsa-mir-4700, hsa-mir-4720, hsa-mir-4722, hsa-mir-4723, hsa-mir-4724, hsa-mir-4725, hsa-mir-4728, hsa-mir-4729, hsa-mir-4744, hsa-mir-4745, hsa-mir-4747, hsa-mir-4748, hsa-mir-4749, hsa-mir-4755, hsa-mir-4758, hsa-mir-4761, hsa-mir-4774, hsa-mir-4782, hsa-mir-4786, hsa-mir-4787, hsa-mir-4799, hsa-mir-488, hsa-mir-489, hsa-mir-491, hsa-mir-5000,
hsa-mir-5003, hsa-mir-5006, hsa-mir-5008, hsa-mir-5090, hsa-mir-5092, hsa-mir-5096, hsa-mir-5191, hsa-mir-5192, hsa-mir-5194, hsa-mir-548a-3, hsa-mir-548ac, hsa-mir-548ar, hsa-mir-548ax, hsa-mir-548b, hsa-mir-548c, hsa-mir-548d-1, hsa-mir-548e, hsa-mir-548j, hsa-mir-548k, hsa-mir-548n, hsa-mir-548o-2, hsa-mir-548s, hsa-mir-550a-3, hsa-mir-551a, hsa-mir-551b,
hsa-mir-555, hsa-mir-556, hsa-mir-5579, hsa-mir-558, hsa-mir-5581, hsa-mir-5582, hsa-mir-5586, hsa-mir-5587, hsa-mir-559, hsa-mir-566, hsa-mir-569, hsa-mir-5690, hsa-mir-5699, hsa-mir-576, hsa-mir-577, hsa-mir-578, hsa-mir-579, hsa-mir-583, hsa-mir-590, hsa-mir-591, hsa-mir-592, hsa-mir-600, hsa-mir-601, hsa-mir-6075, hsa-mir-6079,
hsa-mir-608, hsa-mir-6084, hsa-mir-6086, hsa-mir-6124, hsa-mir-619, hsa-mir-620, hsa-mir-621, hsa-mir-625, hsa-mir-630, hsa-mir-637, hsa-mir-638, hsa-mir-641, hsa-mir-647, hsa-mir-648, hsa-mir-6502, hsa-mir-6504, hsa-mir-6509, hsa-mir-6511a-1, hsa-mir-6511b-1, hsa-mir-6512, hsa-mir-6514, hsa-mir-652, hsa-mir-653, hsa-mir-658, hsa-mir-663a,
hsa-mir-671, hsa-mir-6717, hsa-mir-6732, hsa-mir-6734, hsa-mir-6740, hsa-mir-6741, hsa-mir-6742, hsa-mir-6745, hsa-mir-6746, hsa-mir-6748, hsa-mir-6761, hsa-mir-6762, hsa-mir-6766, hsa-mir-6767, hsa-mir-6768, hsa-mir-6769a, hsa-mir-6770-1, hsa-mir-6772, hsa-mir-6773, hsa-mir-6774, hsa-mir-6775, hsa-mir-6776, hsa-mir-6777, hsa-mir-6778, hsa-mir-6780a,
hsa-mir-6784, hsa-mir-6789, hsa-mir-6793, hsa-mir-6797, hsa-mir-6810, hsa-mir-6814, hsa-mir-6818, hsa-mir-6822, hsa-mir-6827, hsa-mir-6828, hsa-mir-6830, hsa-mir-6836, hsa-mir-6845, hsa-mir-6846, hsa-mir-6848, hsa-mir-6849, hsa-mir-6850, hsa-mir-6855, hsa-mir-6856, hsa-mir-6858, hsa-mir-6859-1, hsa-mir-6859-3, hsa-mir-6860, hsa-mir-6861, hsa-mir-6864,
hsa-mir-6865, hsa-mir-6867, hsa-mir-6871, hsa-mir-6874, hsa-mir-6879, hsa-mir-6881, hsa-mir-6882, hsa-mir-6888, hsa-mir-6892, hsa-mir-6893, hsa-mir-708, hsa-mir-7107, hsa-mir-7110, hsa-mir-7114, hsa-mir-7150, hsa-mir-7152, hsa-mir-7161, hsa-mir-744, hsa-mir-765, hsa-mir-7704, hsa-mir-7843, hsa-mir-7854, hsa-mir-7855, hsa-mir-8055, hsa-mir-8064,
hsa-mir-8066, hsa-mir-8072, hsa-mir-8073, hsa-mir-8085, hsa-mir-8086, hsa-mir-887, hsa-mir-9-3, hsa-mir-922, hsa-mir-937, hsa-mir-939, hsa-mir-941-1, hsa-mir-941-2, hsa-mir-941-3, hsa-mir-941-4, hsa-mir-941-5
